Disease: NEURODEVELOPMENTAL DISORDER WITH HYPOTONIA, FACIAL DYSMORPHISM, AND BRAIN ABNORMALITIES
Species: Homo sapiens
Database: Rat Genome Database disease ontology annotations
Description: This disease is an autosomal recessive neurologic syndrome characterized by global developmental delay with severely impaired intellectual development, hypotonia and muscle weakness, and characteristic coarse facial features. Additional features include feeding difficulties, respiratory distress, scoliosis, poor visual function, and rotary nystagmus. Brain imaging shows variable abnormalities, including enlarged ventricles, decreased white matter volume, white matter changes, thin corpus callosum, and cerebellar hypoplasia.
Identifier: DOID:9002752
Synonyms: El-Hattab-Schmidts syndrome; NEDHFBA
Parent terms: is a Neurodevelopmental Disorders; is a Muscle Hypotonia; is a Craniofacial Abnormalities; is a brain disease
Evidence codes: IAGP association of genotype and phenotype

Genes annotated directly (1):
- PPP1R21 (protein phosphatase 1 regulatory subunit 21): IAGP from ClinVar; IAGP from OMIM; IAGP from ClinVar PMID:25741868; 1 more
